microRNA set: RASSF3
Species: Homo sapiens
Database: miEAA, miRTarBase mature

microRNAs (3):
hsa-miR-193b-3p, hsa-miR-20a-3p, hsa-miR-18a-5p
